# DNMT and MBD Families Activation in DNA Methylation in Cancer

Organism: Homo sapiens
Source: Enrichr library Elsevier Pathway Collection
Set type: genes taking part in a curated pathway
Resource: http://www.transgene.ru/disease-pathways/

Genes (22):
- AKT1 (AKT serine/threonine kinase 1)
- CDH1 (cadherin 1)
- CDKN1A (cyclin dependent kinase inhibitor 1A)
- CDKN2A (cyclin dependent kinase inhibitor 2A)
- DNMT1 (DNA methyltransferase 1)
- DNMT3A (DNA methyltransferase 3 alpha)
- DNMT3B (DNA methyltransferase 3 beta)
- KDM1A (lysine demethylase 1A)
- MBD1 (methyl-CpG binding domain protein 1)
- MBD2 (methyl-CpG binding domain protein 2)
- MBD3 (methyl-CpG binding domain protein 3)
- MBD4 (methyl-CpG binding domain 4, DNA glycosylase)
- MECP2 (methyl-CpG binding protein 2)
- MGMT (O-6-methylguanine-DNA methyltransferase)
- MIR29A (microRNA 29a)
- MIR29B1 (microRNA 29b-1)
- MIR29B2 (microRNA 29b-2)
- MIR29C (microRNA 29c)
- PCNA (proliferating cell nuclear antigen)
- PDK1 (pyruvate dehydrogenase kinase 1)
- S100A8 (S100 calcium binding protein A8)
- UHRF1 (ubiquitin like with PHD and ring finger domains 1)
